Organism: Homo sapiens
Source: GeneSigDB
Tissue: Lymphoma
Study organism: Human
Platform: Custom cDNA Array
Source paper: PMID 12925741, Figure91

Genes (64):
OSBPL10, POLH, TANK, DGKD, BMP7, ALOX5AP, DNMT1, TCL1A, ARHGEF7, ARHGEF6, LIG4, EIF2S2, GALE, STX7, IGHM, MAP4K2, IL4R, RFC1, PDCD4, ATP1A3, NUP88, DCK, CD22, WEE1, CD79A,
LTBP1, RB1, TAL1, CD72, PTPRC, CEBPG, ARHGDIB, NAB2, PRKAR2B, AIP, BCL6, CCNG2, ELF1, GSTP1, HLCS, ABCC5, LIG1, TCEA1, PCM1, HLA-DOB, ALOX5, ITGB2, PDCD2, SEC14L1, PLEK,
TCN1, PLCG2, UVRAG, POLA2, MAPRE2, NCOA3, GARRE1, SYK, ATP2A2, UCP3, IRAG2, ALDH5A1, SCP2, RBL1

Signature: Lymphoma_Jenner03_92genes
Fig. 9. Detail of the GC B cell signature. This cluster represents genes that are overexpressed in GC B cell-derived tumors. Genes whose names are in red are known markers of germinal center B cells  genes whose names are in blue are involved in B cell signal transduction  and those in whose names are in green in Ig class switching  DNA strand break repair  and somatic hypermutation.
